Organism: Homo sapiens
Source: Enrichr library BioPlex 2017
Set type: proteins that physically interact with the named protein or belong to its complex
Resource: http://bioplex.hms.harvard.edu/

Genes (12):
BSG, CD79A, DOCK5, HLA-B, HTRA4, ICAM1, NCK2, P4HA2, PCDHGB1, PRMT2, SDF4, TSPYL6

Gene list: TTC28
